regulation of cell-cell adhesion (GO:0022407)
Drosophila melanogaster, FlyEnrichr library GO Biological Process GeneRIF Predicted zscore

Set type: genes predicted for the term from their co-expression with genes already linked to it

Genes (38):
- Fas3 (Fasciclin 3)
- aPKC (atypical protein kinase C)
- ec (echinus)
- wnd (wallenda)
- Inx2 (Innexin 2)
- klar (klarsicht)
- fj (four-jointed)
- Eph (Eph receptor tyrosine kinase)
- zip (zipper)
- Wnt5 (Wnt oncogene analog 5)
- ck (crinkled)
- EcR (Ecdysone receptor)
- 18w (18 wheeler)
- Tnks (tankyrase)
- PlexA (Plexin A)
- sinu (sinuous)
- kug (kugelei)
- N (Notch)
- Nrx-IV (Neurexin IV)
- ci (cubitus interruptus)
- Src42A (Src oncogene at 42A)
- ft (fat)
- bowl (brother of odd with entrails limited)
- tkv (thickveins)
- disp (dispatched)
- Tollo (tollo)
- CtBP (C-terminal Binding Protein)
- pyd (polychaetoid)
- psq (pipsqueak)
- PlexB (Plexin B)
- DCP2 (Decapping protein 2)
- Ptp10D (Protein tyrosine phosphatase 10D)
- vn (vein)
- scrib (scribble)
- crb (crumbs)
- dlp (dally-like)
- sdk (sidekick)
- ed (echinoid)
